Organism: Homo sapiens
Source: Harmonizome dataset InterPro Predicted Protein Domain Annotations
Set type: protein domain
Association: protein-protein domain associations by sequence similarity to domain signatures
Measurement: association by computational motif search

Genes (12):
THAP1 THAP10 THAP11 THAP12 THAP2 THAP3 THAP4 THAP5 THAP6 THAP7 THAP8 THAP9

Gene list: Zinc finger, C2CH-type
Link: https://www.ebi.ac.uk/interpro/entry/IPR006612
